# GO0051059 nf kappab binding

Organism: Homo sapiens
Source: miEAA, miRWalk GO mature

microRNAs (101):
hsa-miR-1301-3p, hsa-miR-940, hsa-miR-425-5p, hsa-miR-10a-5p, hsa-miR-34a-5p, hsa-miR-19b-3p, hsa-miR-221-3p, hsa-miR-22-3p, hsa-let-7e-5p, hsa-miR-373-3p, hsa-miR-183-5p, hsa-miR-374a-5p, hsa-miR-140-5p, hsa-miR-92a-3p, hsa-miR-331-3p, hsa-miR-9-5p, hsa-miR-194-5p, hsa-miR-24-3p, hsa-miR-30e-5p, hsa-miR-429, hsa-miR-181d-5p, hsa-miR-23b-3p, hsa-miR-378a-3p, hsa-miR-182-5p, hsa-miR-215-5p,
hsa-miR-324-5p, hsa-miR-200b-3p, hsa-miR-99a-5p, hsa-miR-136-5p, hsa-miR-361-5p, hsa-miR-124-3p, hsa-miR-155-5p, hsa-miR-328-3p, hsa-miR-10b-5p, hsa-miR-33a-5p, hsa-miR-15b-5p, hsa-miR-30e-3p, hsa-miR-455-3p, hsa-miR-193b-3p, hsa-miR-625-5p, hsa-miR-1226-3p, hsa-miR-181b-5p, hsa-miR-652-3p, hsa-miR-30a-3p, hsa-miR-18a-3p, hsa-miR-335-5p, hsa-miR-25-3p, hsa-miR-106b-3p, hsa-miR-21-5p, hsa-miR-196b-3p,
hsa-let-7b-5p, hsa-miR-106b-5p, hsa-miR-296-3p, hsa-miR-744-5p, hsa-miR-192-5p, hsa-let-7g-5p, hsa-miR-150-5p, hsa-miR-96-5p, hsa-miR-505-3p, hsa-miR-146a-5p, hsa-miR-148b-3p, hsa-miR-423-3p, hsa-miR-26a-5p, hsa-miR-26b-5p, hsa-miR-200c-3p, hsa-miR-598-3p, hsa-miR-877-3p, hsa-miR-425-3p, hsa-miR-378a-5p, hsa-miR-30d-5p, hsa-miR-30a-5p, hsa-miR-615-3p, hsa-miR-93-3p, hsa-miR-320a-3p, hsa-miR-130b-3p,
hsa-miR-16-5p, hsa-miR-93-5p, hsa-miR-125a-5p, hsa-mir-31, hsa-miR-197-3p, hsa-miR-550a-3p, hsa-miR-125b-5p, hsa-miR-421, hsa-miR-92b-3p, hsa-miR-130b-5p, hsa-miR-340-5p, hsa-miR-1296-5p, hsa-miR-326, hsa-miR-375-3p, hsa-miR-31-5p, hsa-miR-149-5p, hsa-miR-423-5p, hsa-miR-146b-5p, hsa-miR-484, hsa-miR-139-3p, hsa-miR-339-5p, hsa-miR-330-5p, hsa-miR-7-5p, hsa-miR-30c-5p, hsa-miR-100-5p,
hsa-miR-324-3p
